symmetric, GABA-ergic, inhibitory synapse
Homo sapiens, Gene Ontology annotations

A neuron to neuron synapse that lacks an electron dense postsynaptic specialization, uses GABA as a neurotransmitter and whose activity results in inhibitory postsynaptic potentials.

Identifier: GO:0098983
Parent terms: is a symmetric synapse; is a inhibitory synapse; is a GABA-ergic synapse
Aspect: cellular component
Evidence codes: TAS traceable author statement

Genes annotated directly (4):
- NLGN2 (neuroligin 2): located in, TAS PMID:21838267
- NLGN3 (neuroligin 3): located in, TAS PMID:21838267
- NLGN4X (neuroligin 4 X-linked): located in, TAS PMID:21838267
- NLGN4Y (neuroligin 4 Y-linked): located in, TAS PMID:21838267
